Disease: borderline personality disorder
Species: Xenopus laevis
Database: Alliance of Genome Resources disease annotations
Description: A personality disorder that involves a prolonged disturbance of personality function characterized by depth and variability of moods.
Identifier: DOID:10930
Synonyms: Borderline Personality Disorders
Parent terms: is a personality disorder
Evidence codes: IEA electronic annotation

Associated genes (1):
- tph1.L (tryptophan hydroxylase 1 L homeolog): implicated via orthology, IEA based on TPH1 (Hsa)
